protein-glutamic acid ligase activity, elongating
Danio rerio, Gene Ontology annotations

Catalytic reaction :(L-glutamyl)n-L-gamma-glutamyl-L-glutamyl-[protein] + ATP + L-glutamate = (L-glutamyl)n+1-L-gamma-glutamyl-L-glutamyl-[protein] + ADP + H+ + phosphate.

Identifier: GO:0106438
Parent terms: is a protein-glutamic acid ligase activity
Aspect: molecular function
Evidence codes: IEA electronic annotation; ISS sequence or structural similarity

Genes annotated directly (1):
- ttll6 (tubulin tyrosine ligase-like family, member 6): enables, ISS; IEA
